Structure: future hindbrain posterior to rhombomere 5 neural crest
Species: Mus musculus
Database: Alliance of Genome Resources curated wild-type expression
Identifier: EMAPA:16289
Parent terms: is a future hindbrain neural crest; part of future hindbrain posterior to rhombomere 5 neural fold
Aspect: anatomical structure

Genes expressed here (3):
- Crabp1 (cellular retinoic acid binding protein I): (TS13, RNA in situ) PMID:1333403
- Crabp2 (cellular retinoic acid binding protein II): (TS13, RNA in situ) PMID:1333403
- Olfm1 (olfactomedin 1): (TS13, RNA in situ) PMID:12385760
